Organism: Canis lupus familiaris
Source: Gene Ontology annotations
Aspect: biological process
Evidence codes: IBA biological aspect of ancestor; IEA electronic annotation

Genes annotated directly (1):
- BDH2 (3-hydroxybutyrate dehydrogenase 2): involved in, IBA; IEA

GO term: siderophore biosynthetic process
The chemical reactions and pathways resulting in the formation of siderophores, low molecular weight Fe(III)-chelating substances made by aerobic or facultatively anaerobic bacteria, especially when growing under iron deficient conditions. The complexes of Fe(3+)-siderophores have very high stability constants and are taken up by specific transport systems by microorganisms; the subsequent release of iron requires enzymatic action.
Identifier: GO:0019290
Synonyms: siderophore anabolism; siderophore biosynthesis; siderophore formation; siderophore synthesis
Parent terms: is a siderophore metabolic process; is a nonribosomal peptide biosynthetic process; is a secondary metabolite biosynthetic process
